inositol metabolic process (GO:0006020)
Homo sapiens, miEAA, GO Annotations indirect mature

microRNAs (167):
hsa-miR-7159-3p hsa-miR-548m hsa-miR-4311 hsa-miR-548aq-5p hsa-miR-3613-3p hsa-miR-559 hsa-miR-6715a-3p hsa-miR-6715b-3p hsa-miR-670-3p hsa-miR-424-5p hsa-miR-8055 hsa-miR-8057 hsa-miR-4421 hsa-miR-4524a-3p hsa-miR-7-5p hsa-miR-548ap-5p hsa-miR-760 hsa-miR-548a-5p hsa-miR-15a-5p hsa-miR-4310 hsa-miR-4703-5p hsa-miR-374a-3p hsa-miR-548x-3p hsa-miR-7151-3p hsa-miR-128-3p
hsa-miR-340-5p hsa-miR-3908 hsa-miR-106a-5p hsa-miR-6731-3p hsa-miR-1297 hsa-miR-4289 hsa-miR-548j-5p hsa-miR-6077 hsa-miR-548ak hsa-miR-548am-3p hsa-miR-1976 hsa-miR-551b-5p hsa-miR-548ah-3p hsa-miR-548aj-3p hsa-miR-6864-3p hsa-miR-20a-5p hsa-miR-548e-5p hsa-miR-877-3p hsa-miR-15b-5p hsa-miR-548ae-5p hsa-miR-27a-3p hsa-miR-548n hsa-miR-519a-3p hsa-miR-519c-3p hsa-miR-4252
hsa-miR-548ag hsa-miR-548ah-5p hsa-miR-5189-3p hsa-miR-4291 hsa-miR-548h-5p hsa-miR-548ad-5p hsa-miR-548aw hsa-miR-21-5p hsa-miR-26b-5p hsa-miR-3190-3p hsa-miR-545-3p hsa-miR-664b-5p hsa-miR-548ae-3p hsa-miR-4766-3p hsa-miR-129-5p hsa-miR-885-5p hsa-miR-548am-5p hsa-miR-548w hsa-miR-5582-3p hsa-miR-548ab hsa-miR-548ar-5p hsa-miR-6889-3p hsa-miR-3148 hsa-miR-1233-3p hsa-miR-6739-5p
hsa-miR-892c-5p hsa-miR-548bb-5p hsa-miR-17-5p hsa-miR-548b-5p hsa-miR-548i hsa-miR-578 hsa-miR-7157-5p hsa-miR-548ai hsa-miR-548g-5p hsa-miR-3672 hsa-miR-3609 hsa-miR-4302 hsa-miR-548au-5p hsa-miR-4714-3p hsa-miR-34a-5p hsa-miR-26a-5p hsa-miR-20b-5p hsa-miR-519d-3p hsa-miR-3159 hsa-miR-484 hsa-miR-548d-5p hsa-miR-365a-3p hsa-miR-335-5p hsa-miR-106b-5p hsa-miR-4482-3p
hsa-miR-149-5p hsa-miR-526b-5p hsa-miR-548as-5p hsa-miR-506-5p hsa-miR-93-5p hsa-miR-4752 hsa-miR-548aj-5p hsa-miR-195-5p hsa-miR-548x-5p hsa-miR-183-5p hsa-miR-4796-3p hsa-miR-4465 hsa-miR-548p hsa-miR-4438 hsa-miR-548o-5p hsa-miR-4797-5p hsa-miR-892b hsa-miR-5697 hsa-miR-6838-5p hsa-miR-3942-5p hsa-miR-548j-3p hsa-miR-132-3p hsa-miR-3160-5p hsa-miR-1252-5p hsa-miR-8053
hsa-miR-26a-2-3p hsa-miR-570-5p hsa-miR-8066 hsa-miR-4762-3p hsa-miR-26a-1-3p hsa-miR-503-3p hsa-miR-6822-3p hsa-miR-16-5p hsa-miR-130b-3p hsa-miR-3611 hsa-miR-6504-3p hsa-miR-548aq-3p hsa-miR-6807-5p hsa-miR-190a-3p hsa-miR-548ay-5p hsa-miR-1225-3p hsa-miR-192-5p hsa-miR-548ba hsa-miR-1468-3p hsa-miR-497-5p hsa-miR-6833-5p hsa-miR-136-3p hsa-miR-519b-3p hsa-miR-4463 hsa-miR-548f-5p
hsa-miR-541-5p hsa-miR-526b-3p hsa-miR-4496 hsa-miR-548y hsa-miR-5007-5p hsa-miR-873-3p hsa-miR-1277-5p hsa-miR-6861-5p hsa-miR-644a hsa-miR-5011-5p hsa-miR-548c-5p hsa-miR-6748-3p hsa-miR-186-3p hsa-miR-145-3p hsa-miR-5699-3p hsa-miR-215-5p hsa-miR-6717-5p
